Organism: Homo sapiens
Source: Harmonizome dataset MotifMap Predicted Transcription Factor Targets
Set type: transcription factor
Association: target gene-transcription factor associations predicted using known transcription factor binding site motifs
Measurement: association by computational motif search

Genes (376):
TMEM171, TRAIP, LRCH1, MIR17HG, SHISA3, EGR2, PNKD, RGP1, ECPAS, ZNF292, KCTD11, ZBTB32, NEO1, ITGB4, CD40, GRIK2, PTX3, PCSK2, MIR4734, LOC339807, FOXP4, WNT10A, GPX2, GRK5, REL,
B4GALT3, CAPZA1, ADGRF5, BATF, NCS1, GADD45B, MIR153-2, LOC729683, FGF13-AS1, IMPDH2, IL1RAPL1, IL36G, HS1BP3, GGNBP2, FHIP2B, LOC441204, SYPL2, CDH2, PPP1R14C, FLRT1, ZC3H7B, ENTREP1, B2M, AHDC1, PAPPA,
IL1RN, KREMEN2, TMEM92, BICC1, ALCAM, ADTRP, GNG2, DDR1, ZNRF1, NEK8, TSC22D4, PARP8, FANCI, FAM187A, RPS6KA4, UVRAG, SLC25A28, CLIC5, NTN1, SLC12A8, NFE2L1, SEMA4A, CACHD1, SH2B3, NT5C1A,
ITPKC, C10orf55, DIO3OS, MIR4505, PLEKHA1, RPS6KA1, CLCN1, NDUFS2, SOX10, PSD, TNFSF13, FFAR2, SLC30A2, APLF, NFAT5, LHX8, MIR449C, ETV3L, DNMT3A, THADA, GABRB1, TSLP, ACTN3, FOXS1, IKBKE,
TRAF2, MIR1181, ZHX2, EIF5A, ZNF609, IFNB1, CRB2, ATP2A1, XKR8, MAP2K3, GFOD1, ASXL1, CDKL1, MIR129-2, TBX4, VCAN, GPR139, CXCR5, KIT, KCNA2, EHF, CDK8, ZBTB1, AAMDC, ANKHD1-EIF4EBP3,
HDAC9, UNC13B, ELF3, NELFE, NLK, ANKFN1, KSR1, TNFRSF1B, LOC284648, LINC00570, KLF5, NEURL3, EGOT, ARHGEF40, MIR3127, NFATC1, ZC3H12A, FADS2, PHF1, EMSY, C1QTNF7, LRRC3B, EMX1, VRTN, LINC00486,
COPS7B, PPP6C, SCAF1, LOC730101, SLC25A18, RBX1, THSD7B, RIN3, PIGC, MAMLD1, ZNF22-AS1, G3BP1, RAC2, FXYD7, RAPGEF4, BMAL1, ZBTB39, DTX4, NFIX, APPL1, ALG6, C11orf68, NRXN3, MIR1208, HSP90B1,
FCER2, CORO6, SORL1, TRAF3IP3, GNB2, PHC2, HLA-B, IKZF3, PTPRR, PDE4A, BMP2K, BMP5, RASSF5, KASH5, MTMR14, ICAM1, FAM241A, BCL3, FTHL17, MIR4679-1, DMD, ANKRD24, SH3BP1, KU-MEL-3, MAG,
PEA15, ARHGAP26-AS1, PARK7, CSF1, USP34, FREM2, EGF, PTCH1, NOD2, PSORS1C1, MMP9, FCAMR, PAK3, PDZD2, SEPTIN9, WNT1, SLC31A2, FBRS, SMOC1, GPBP1, SEC24A, COMMD3-BMI1, C6orf136, DDX50, RAB10,
HOXA13, RBP5, RSKR, PRKCD, PPP1R16B, LRTM2, STX17, LOC154761, ORAI1, VASH2, CREB1, SFTPC, IL25, EML2, CXCL1, RIPOR1, PDE4B, NKX2-8, STAT1, IL23A, POLG, RNF31, LIPE-AS1, FOSL2, FGF17,
RYR3, NEK6, GLRA2, LOC100507384, TRAF3IP2-AS1, UBE2E1, NHEJ1, CLPTM1, VIM, IKBKB, PI3, TRIM69, HAX1, PLEKHA7, OS9, KRT5, MADCAM1, TNFAIP3, MIRLET7I, FERMT3, PPP3CA-DT, HES1, MIR1538, SUPT4H1, GRK3,
ZNF436-AS1, CHD2, DNAJB5, LAMP5, TPBGL, LLGL1, HMGB1, CYLD, TSPAN1, BCL6B, SYNPO, MYB, ST7-AS2, TOP1, TOM1L1, MSX1, CDK2, ARID5A, ATG16L2, MAP3K14, JRKL, FOSB, RIN2, TRPT1, SOX13,
LOC285847, ASH1L-AS1, ANKHD1, N4BP3, CHI3L2, RARA, CHGA, UBL7, KDM2A, SOCS2, LRRC49, OIT3, HIVEP1, TMEM184B, ERCC3, GATA4, PLEKHG3, OPTN, GPHN, SMG7, ITGB8, KRTAP13-1, GREM1, LTB, DSP,
ENO3, PATJ, AKAP6, RELT, AKAP13, TNK2, SEMA3B, CBX2, TMEM91, LOC646626, MSL1, HCP5, BIRC3, TULP1, RASGRP3, KIAA1217, C1QTNF1, LINC02089, HCAR2, FBXL8, KCNH3, PRKCH, NFKBIB, FLJ31104, IL6,
AGO1, RIPK2, TP63, VANGL2, CSRP1, NTRK1, PACS1, MBNL2, SYT1, NFKB2, ZMYND15, IRF8, RAB34, HERC2, USP54, VGF, CAMTA1, MIR4792, SQSTM1, COMMD3, GTF3C4, RAB39A, MIR3191, PAK4, MIR4322,
SETD5

Set: NF-kappaB
nuclear factor of kappa light polypeptide gene enhancer in B-cells 1. This gene encodes a 105 kD protein which can undergo cotranslational processing by the 26S proteasome to produce a 50 kD protein. The 105 kD protein is a Rel protein-specific transcription inhibitor and the 50 kD protein is a DNA binding subunit of the NF-kappa-B (NFKB) protein complex. NFKB is a transcription regulator that is activated by various intra- and extra-cellular stimuli such as cytokines, oxidant-free radicals, ultraviolet irradiation, and bacterial or viral products. Activated NFKB translocates into the nucleus and stimulates the expression of genes involved in a wide variety of biological functions. Inappropriate activation of NFKB has been associated with a number of inflammatory diseases while persistent inhibition of NFKB leads to inappropriate immune cell development or delayed cell growth. Two transcript variants encoding different isoforms have been found for this gene. [provided by RefSeq, Sep 2009] (NCBI Entrez Gene Database, 4790)
